Gene set: Oxycodone
Species: Homo sapiens
Database: Harmonizome dataset HMDB Metabolites of Enzymes
Description: An organic heteropentacyclic compound that has formula C18H21NO4. (Chemical Entities of Biological Interest Ontology, CHEBI_7852)
Link: http://www.hmdb.ca/metabolites/HMDB14640
Set type: metabolite
Association: protein-metabolite associations by manual literature curation
Measurement: association by literature curation

Genes (7):
- OPRK1 (opioid receptor kappa 1)
- OPRM1 (opioid receptor mu 1)
- CYP3A4 (cytochrome P450 family 3 subfamily A member 4)
- CYP3A7 (cytochrome P450 family 3 subfamily A member 7)
- CYP3A5 (cytochrome P450 family 3 subfamily A member 5)
- OPRD1 (opioid receptor delta 1)
- CYP2D6 (cytochrome P450 family 2 subfamily D member 6 (gene/pseudogene))
